Organism: Bos taurus
Source: Gene Ontology annotations
Aspect: biological process
Evidence codes: IBA biological aspect of ancestor; IEA electronic annotation; ISS sequence or structural similarity

Genes annotated directly (3):
- PCK1 (phosphoenolpyruvate carboxykinase 1): involved in, IEA
- SLC25A10 (solute carrier family 25 member 10): involved in, IEA
- TPI1 (triosephosphate isomerase 1): involved in, ISS; IBA

GO term: glyceraldehyde-3-phosphate biosynthetic process
The chemical reactions and pathways resulting in the formation of glyceraldehyde-3-phosphate, an important intermediate in glycolysis.
Identifier: GO:0046166
Synonyms: glyceraldehyde 3-phosphate biosynthesis; glyceraldehyde 3-phosphate biosynthetic process; glyceraldehyde-3-phosphate anabolism; glyceraldehyde-3-phosphate biosynthesis; glyceraldehyde-3-phosphate formation; glyceraldehyde-3-phosphate synthesis
Parent terms: is a glyceraldehyde-3-phosphate metabolic process; is a aldehyde biosynthetic process; is a organophosphate biosynthetic process; is a carbohydrate derivative biosynthetic process
